# negative regulation of synaptic transmission, cholinergic

Organism: Sus scrofa
Source: Gene Ontology annotations
Aspect: biological process
Evidence codes: IEA electronic annotation

Any process that stops, prevents, or reduces the frequency, rate or extent of cholinergic synaptic transmission, the process of communication from a neuron to another neuron across a synapse using the neurotransmitter acetylcholine.

Genes annotated directly (1):
- COLQ (collagen like tail subunit of asymmetric acetylcholinesterase): involved in, IEA

Identifier: GO:0032223
Synonyms: down regulation of synaptic transmission, cholinergic; down-regulation of synaptic transmission, cholinergic; downregulation of synaptic transmission, cholinergic
Parent terms: is a regulation of synaptic transmission, cholinergic; is a negative regulation of synaptic transmission
Regulates: negatively regulates synaptic transmission, cholinergic
